negative regulation of SMAD protein signal transduction
Rattus norvegicus, Gene Ontology annotations

Any process that decreases the rate, frequency or extent of the SMAD protein signaling pathway.

Identifier: GO:0060392
Parent terms: is a regulation of SMAD protein signal transduction; is a negative regulation of transmembrane receptor protein serine/threonine kinase signaling pathway; is a negative regulation of intracellular signal transduction
Regulates: negatively regulates SMAD protein signal transduction
Aspect: biological process
Evidence codes: IBA biological aspect of ancestor; IEA electronic annotation; ISO sequence orthology; ISS sequence or structural similarity

Genes annotated directly (5):
- Ccn3 (cellular communication network factor 3): acts upstream of positive effect, ISS; ISO
- Fam89b (family with sequence similarity 89, member B): involved in, IBA; IEA; ISO
- Gdf15 (growth differentiation factor 15): involved in, ISS; ISO
- Tbx20 (T-box transcription factor 20): acts upstream of or within, ISO
- Veph1 (ventricular zone expressed PH domain-containing 1): involved in, ISS; ISO

Genes annotated directly: involved in, ISO (21):
- Pin1 (peptidylprolyl cis/trans isomerase, NIMA-interacting 1)
- Pparg (peroxisome proliferator-activated receptor gamma)
- Grem1 (gremlin 1, DAN family BMP antagonist)
- Eng (endoglin)
- Smad7 (SMAD family member 7)
- Mirlet7g (microRNA let-7g)
- Mir145 (microRNA 145)
- Mir323 (microRNA 323)
- Lrp1 (LDL receptor related protein 1)
- Mir199a2 (microRNA 199a-2)
- Mir26b (microRNA 26b)
- Xbp1 (X-box binding protein 1)
- Mir204 (microRNA 204)
- Mir26a1 (microRNA 26a-1)
- Eid2 (EP300 interacting inhibitor of differentiation 2)
- Dkk1 (dickkopf WNT signaling pathway inhibitor 1)
- Cilp (cartilage intermediate layer protein)
- Mir101a (microRNA 101a)
- Mir195 (microRNA 195)
- Nog (noggin)
- Mir101-2 (microRNA 101-2)

Genes annotated directly: involved in, IEA; ISO (9):
Ucma, Ski, Pmepa1, Crkl, Ovol2, Ldlrad4, Smad6, Tgfbr3, Emilin1

Genes annotated directly: acts upstream of, ISO (6):
Mir130a, Mir140, Mir146a, Mir205, Mir23a, Mir27a
